pancreatic cancer ducatal downregulated
Homo sapiens, miEAA, Published Diseases mature

microRNAs (79):
hsa-miR-124-5p, hsa-miR-628-3p, hsa-miR-1301-3p, hsa-let-7d-3p, hsa-miR-548d-3p, hsa-miR-361-5p, hsa-miR-505-5p, hsa-miR-182-5p, hsa-miR-29a-3p, hsa-miR-222-3p, hsa-miR-548f-3p, hsa-miR-1827, hsa-miR-342-5p, hsa-miR-589-5p, hsa-miR-1285-3p, hsa-miR-320d, hsa-miR-584-5p, hsa-miR-151a-3p, hsa-miR-541-3p, hsa-miR-371a-5p, hsa-miR-210-3p, hsa-miR-502-3p, hsa-miR-551a, hsa-miR-345-5p, hsa-miR-146b-3p,
hsa-miR-561-3p, hsa-miR-146a-5p, hsa-miR-380-5p, hsa-miR-522-5p, hsa-miR-590-5p, hsa-miR-320c, hsa-miR-342-3p, hsa-miR-1295a, hsa-miR-487b-3p, hsa-miR-181a-5p, hsa-miR-130b-3p, hsa-miR-106b-5p, hsa-miR-155-5p, hsa-miR-29b-3p, hsa-let-7b-5p, hsa-miR-1207-3p, hsa-miR-744-5p, hsa-miR-320b, hsa-miR-1538, hsa-miR-7-1-3p, hsa-miR-532-5p, hsa-miR-362-5p, hsa-miR-492, hsa-miR-629-5p, hsa-miR-301a-3p,
hsa-miR-320a-3p, hsa-miR-194-5p, hsa-miR-324-3p, hsa-miR-197-3p, hsa-miR-497-3p, hsa-miR-367-3p, hsa-miR-28-3p, hsa-miR-423-5p, hsa-miR-145-3p, hsa-miR-151a-5p, hsa-miR-636, hsa-miR-128-3p, hsa-miR-183-5p, hsa-miR-363-5p, hsa-miR-125a-5p, hsa-miR-340-5p, hsa-miR-324-5p, hsa-miR-181c-5p, hsa-miR-27b-5p, hsa-miR-148a-3p, hsa-miR-323a-3p, hsa-miR-181b-5p, hsa-miR-556-5p, hsa-miR-92b-3p, hsa-miR-610,
hsa-miR-769-5p, hsa-miR-99b-5p, hsa-miR-422a, hsa-miR-192-3p
